# nuclear mRNA surveillance

Organism: Danio rerio
Source: Gene Ontology annotations
Aspect: biological process
Evidence codes: IBA biological aspect of ancestor

A process that identifies and degrades defective or aberrant mRNAs within the nucleus.

Genes annotated directly: involved in, IBA (4):
exosc5, exosc6, exosc9, nucleolin

Further genes annotated to more specific terms (3):
- swt1 (SWT1 RNA endoribonuclease homolog)
- magoh (mago homolog, exon junction complex subunit)
- zcchc7 (zinc finger, CCHC domain containing 7)

Identifier: GO:0071028
Synonyms: nuclear aberrant mRNA catabolic process; nuclear mRNA quality control
Parent terms: is a nuclear-transcribed mRNA catabolic process; is a nuclear RNA surveillance
Child terms with annotated genes: nuclear mRNA surveillance of spliceosomal pre-mRNA splicing (1); nuclear mRNA surveillance of mRNA 3'-end processing (1); nuclear mRNA surveillance of mRNP export (1)
